Set: TG(18:4(6Z,9Z,12Z,15Z)/20:1(11Z)/22:5(7Z,10Z,13Z,16Z,19Z))
Species: Homo sapiens
Database: Harmonizome dataset HMDB Metabolites of Enzymes
Link: http://www.hmdb.ca/metabolites/HMDB55426
Set type: metabolite
Association: protein-metabolite associations by manual literature curation
Measurement: association by literature curation

Genes (34):
- APOA1 (apolipoprotein A1)
- APOA4 (apolipoprotein A4)
- APOA5 (apolipoprotein A5)
- APOB (apolipoprotein B)
- APOC3 (apolipoprotein C3)
- APOE (apolipoprotein E)
- CD36 (CD36 molecule (CD36 blood group))
- CEL (carboxyl ester lipase)
- CES1 (carboxylesterase 1)
- CETP (cholesteryl ester transfer protein)
- CPT1A (carnitine palmitoyltransferase 1A)
- CPT1B (carnitine palmitoyltransferase 1B)
- CPT2 (carnitine palmitoyltransferase 2)
- DGAT1 (diacylglycerol O-acyltransferase 1)
- DGAT2 (diacylglycerol O-acyltransferase 2)
- LIPA (lipase A, lysosomal acid type)
- LIPC (lipase C, hepatic type)
- LIPE (lipase E, hormone sensitive type)
- LIPF (lipase F, gastric type)
- LIPG (lipase G, endothelial type)
- LPL (lipoprotein lipase)
- MGLL (monoglyceride lipase)
- MOGAT1 (monoacylglycerol O-acyltransferase 1)
- MOGAT2 (monoacylglycerol O-acyltransferase 2)
- MOGAT3 (monoacylglycerol O-acyltransferase 3)
- MTTP (microsomal triglyceride transfer protein)
- P4HB (prolyl 4-hydroxylase subunit beta)
- PLB1 (phospholipase B1)
- PNLIP (pancreatic lipase)
- PNLIPRP1 (pancreatic lipase related protein 1)
- PNLIPRP2 (pancreatic lipase related protein 2 (gene/pseudogene))
- PNPLA3 (patatin like domain 3, 1-acylglycerol-3-phosphate O-acyltransferase)
- PNPLA4 (patatin like domain 4, phospholipase and triacylglycerol lipase)
- SLC27A1 (solute carrier family 27 member 1)
